Organism: Mus musculus (genes given as human orthologs)
Source: Harmonizome dataset MPO Gene-Phenotype Associations
Set type: phenotype
Association: gene-phenotype associations from phenotyping studies of knockout mice
Measurement: association by various assays depending on phenotype

Genes (30):
- EYA1 (EYA transcriptional coactivator and phosphatase 1)
- COL2A1 (collagen type II alpha 1 chain)
- FOXC1 (forkhead box C1)
- RUNX2 (RUNX family transcription factor 2)
- PDS5B (PDS5 cohesin associated factor B)
- DLX6 (distal-less homeobox 6)
- HOXA3 (homeobox A3)
- ZIC3 (Zic family zinc finger 3)
- BMP7 (bone morphogenetic protein 7)
- CHRD (chordin)
- RARA (retinoic acid receptor alpha)
- ZNF521 (zinc finger protein 521)
- TBX1 (T-box transcription factor 1)
- FGFRL1 (fibroblast growth factor receptor like 1)
- NKX3-2 (NK3 homeobox 2)
- FGFR1 (fibroblast growth factor receptor 1)
- HAND2 (heart and neural crest derivatives expressed 2)
- SIX1 (SIX homeobox 1)
- BMP5 (bone morphogenetic protein 5)
- HOXA2 (homeobox A2)
- FGFR3 (fibroblast growth factor receptor 3)
- ASXL1 (ASXL transcriptional regulator 1)
- SATB2 (SATB homeobox 2)
- MAFB (MAF bZIP transcription factor B)
- DLX5 (distal-less homeobox 5)
- EDN1 (endothelin 1)
- WNT9A (Wnt family member 9A)
- SOX9 (SRY-box transcription factor 9)
- PBX1 (PBX homeobox 1)
- EDNRA (endothelin receptor type A)

Set: abnormal hyoid bone morphology
any structural anomaly of the U-shaped bone lying between the mandible and the larynx that supports the tongue muscles (Mammalian Phenotype Ontology, MP_0003056)
Link: http://www.informatics.jax.org/searches/Phat.cgi?id=MP:0003056
